microRNA set: TOR3A
Species: Homo sapiens
Database: miEAA, miRTarBase mature

microRNAs (8):
- hsa-miR-124-3p
- hsa-miR-141-5p
- hsa-miR-192-5p
- hsa-miR-215-5p
- hsa-miR-29b-1-5p
- hsa-miR-3661
- hsa-miR-5087
- hsa-miR-631
